diacylglycerol O-acyltransferase activity
Danio rerio, Gene Ontology annotations

Catalysis of the reaction: acyl-CoA + 1,2-diacylglycerol = CoA + triacylglycerol.

Identifier: GO:0004144
Parent terms: is a acylglycerol O-acyltransferase activity
Aspect: molecular function
Evidence codes: IBA biological aspect of ancestor; IEA electronic annotation; ISS sequence or structural similarity

Genes annotated directly (2):
- dgat2 (diacylglycerol O-acyltransferase 2): enables, IEA; ISS; IBA
- mogat2 (monoacylglycerol O-acyltransferase 2): enables, IBA
